# 16597596-TableS3-3

Organism: Homo sapiens
Source: Enrichr library GeneSigDB
Set type: gene signatures transcribed from tables of published papers
Resource: https://pubmed.ncbi.nlm.nih.gov/22110038/

Genes (43):
DYNLL1, HLA-DRB4, VCAN, VEZF1P1, FGL2, E2F3, HLA-DPB1, CYRIA, ANXA5, HERPUD1, MIR22HG, IL10RA, EVI2B, TNFRSF1B, HLA-DMB, SH2B3, FCGR2A, PPP1R16B, TMED5, CD86, LILRA4, HLA-F, ELF4, CD247, AC068993.1,
IFI30, SECISBP2L, PLOD2, SEC61B, RYBP, DHRS3, TRIM58, TMED10, TAB2, UBE2D1, CD1D, IFNGR1, KDM3A, BRD1, KDM5B, CYBB, THEMIS2, PRCP

Study: PMID:16597596
